# Neuroaxonal dystrophy infantile

Organism: Homo sapiens
Source: Enrichr library Rare Diseases GeneRIF ARCHS4 Predictions
Set type: genes associated with a disease
Resource: https://www.ncbi.nlm.nih.gov/gene/about-generif

Genes (200):
KLF13, AGPAT3, SLC15A3, LMF2, ABCA7, LRP10, DNM2, TFEB, RPS6KA1, ACAP3, TCIRG1, ITPK1, AP5B1, FAM53B, BTBD2, GRINA, HDAC10, SBNO2, NBEAL2, FURIN, PPP1R12C, PLEKHO2, AP1B1, PARP10, CAMTA2,
OGDH, MAP2K2, PLEKHM2, TOM1L2, NAPA, CD14, MAN2B1, RPS6KA4, STXBP2, SPI1, RXRA, WAS, ITGAX, ARAP1, ESRRA, VASP, CSK, NUCB1, DGKQ, TGFB1, SLC66A2, WDTC1, NADK, PTPN23, HK3,
PIP5K1C, FOXO4, TYK2, ARHGAP4, FLOT1, CCR1, ARHGEF11, OAZ1, ABR, SH3BP5L, PPP1R9B, CIC, PTK2B, USP19, XAB2, TAOK2, RAB5C, CD4, MAPK8IP3, TRAPPC14, TYMP, SLC38A10, PKN1, SUN2, CLPTM1,
ZYX, GRK2, CD68, RAPGEF1, ARHGEF2, DENND4B, MEF2D, CYBA, ANAPC2, PPM1M, TWF2, CSF1R, MINK1, LGALS9, ARSA, ATP6V0D1, IKBKG, CYTH4, ABHD17A, FLII, MED25, MIB2, GAA, ZSWIM8, RNH1,
TMEM259, TLN1, CD81, APOBR, FCGRT, EFHD2, EHBP1L1, TSC22D4, TMEM127, GAS7, FASTK, DGKZ, MAP3K11, GMIP, PRKCD, TNFRSF14, TOM1, USF2, CTDSP1, ADCY7, EML3, TOLLIP, ARHGEF1, TLE5, SIRPA,
MAP7D1, PSAP, YPEL3, LRCH4, FBXW5, DPP7, MAPKAPK2, SH3BP1, PRKACA, PLCB2, ITGAM, ZER1, FMNL1, KCNAB2, TPP1, KIAA0930, GNB2, ARL8A, TFE3, GAK, ENGASE, FKBP8, ZNF865, STAT6, CLCN7,
CAPNS1, HCK, WBP2, MYO18A, PPP6R1, ATP6V0C, RIN3, UBXN6, SIN3B, ABCD1, CTSD, PPP6R2, ARRB2, ATP6AP1, KCNQ1, WDR81, MAP3K3, NR1H2, MGAT1, MYO9B, CORO7, AP5Z1, SBF1, ACADVL, MAN2C1,
OSCAR, RALGDS, MVP, LAMP1, GNAI2, CTSZ, TMBIM1, TNK2, OGFR, GRN, PITPNM1, RAB11B, DNAJB2, LAPTM5, ABTB1, SECTM1, DNAJC5, ANXA11, AMDHD2, IQSEC1, HLA-A, SDF4, ZNF710, TPCN1, UNC93B1
